# regulation of dna damage response, signal transduction by p53 class mediator

Organism: Homo sapiens
Source: Harmonizome dataset GO Biological Process Annotations
Set type: biological process
Association: gene-biological process associations from curated gene annotations
Measurement: association by literature curation

Any process that modulates the frequency, rate or extent of the cascade of processes induced by the cell cycle regulator phosphoprotein p53, or an equivalent protein, in response to the detection of DNA damage. (Gene Ontology, GO_0043516)

Genes (26):
ANKRD1, ATM, ATR, CD44, CD74, DDX5, DYRK1A, EEF1E1, HIC1, KDM1A, KMT5A, MDM2, MIF, MSX1, PLA2R1, PMAIP1, PSMD10, SENP2, SIRT1, SMYD2, SNAI1, SNAI2, SPRED1, SPRED2, TWIST1,
ZNF385A

Link: http://amigo.geneontology.org/amigo/term/GO:0043516
